# congenital merosin-deficient muscular dystrophy 1A

Organism: Mus musculus
Source: Alliance of Genome Resources disease annotations
Evidence codes: IEA electronic annotation; TAS traceable author statement

A congenital muscular dystrophy characterized by autosomal recessive inheritance of muscle weakness that is apparent at birth or in the first 6 months of life and frequent development of periventricular white matter abnormalities that has material basis in homozygous or compound heterozygous mutation in the LAMA2 gene on chromosome 6q22.

Associated genes (1):
- Lama2 (laminin, alpha 2): implicated, TAS (Lama2<dy-8J>); TAS (Lama2<dy>) PMID:16589799; TAS (Lama2<dy-2J>) PMID:15823249; 8 more | implicated via orthology, IEA based on LAMA2 (Hsa), lama2 (Dre)

Identifier: DOID:0110636
Synonyms: CMD1A; congenital muscular dystrophy due to laminin alpha2 deficiency; LAMININ ALPHA 2-RELATED DYSTROPHY; MDC1A; merosin-deficient congenital muscular dystrophy; merosin-negative congenital muscular dystrophy
Parent terms: is a congenital muscular dystrophy; is a autosomal recessive disease
